# MP_DECREASED_GLUTAMINE_LEVEL

Organism: Mus musculus
Source: MSigDB 2026.2.Mm, Mammalian Phenotype Ontology

reduction in the amount of glutamine, a non-essential alpha-amino acid synthesized from glutamate and ammonia that may become conditionally essential in hypercatabolic states

Members (8):
Aldh5a1 Dbt Dclk3 Got1l1 Pdxp Ptprt Slc38a3 Slc38a4

Exact source: MP:0030707
